# backup

Organism: Homo sapiens
Source: Harmonizome dataset GeneRIF Biological Term Annotations
Set type: biological term
Association: gene-biological term associations from literature-supported statements describing functions of genes
Measurement: association by literature curation

Genes (19):
- ADAMTS13 (ADAM metallopeptidase with thrombospondin type 1 motif 13)
- CHEK1 (checkpoint kinase 1)
- PLG (plasminogen)
- TXNRD1 (thioredoxin reductase 1)
- ATR (ATR checkpoint kinase)
- CDKN2A (cyclin dependent kinase inhibitor 2A)
- E2F1 (E2F transcription factor 1)
- PRKDC (protein kinase, DNA-activated, catalytic subunit)
- RAN (RAN, member RAS oncogene family)
- ABL1 (ABL proto-oncogene 1, non-receptor tyrosine kinase)
- GZMK (granzyme K)
- GLRX (glutaredoxin)
- TRIM28 (tripartite motif containing 28)
- VWF (von Willebrand factor)
- TXN (thioredoxin)
- GZMA (granzyme A)
- RECQL5 (RecQ like helicase 5)
- RB1 (RB transcriptional corepressor 1)
- SMUG1 (single-strand-selective monofunctional uracil-DNA glycosylase 1)
